Set: PMC7725876-Table 2.xls-Sheet1-Table 2 V1 DEGs In The BESC Were Treated With LPS Compared With PBS Control IRF6
Species: Homo sapiens
Database: Enrichr library Rummagene transcription factors
Study: PMC7725876
Set type: gene sets mined from supplementary tables of open-access papers
Resource: https://rummagene.com/

Genes (333):
RTP4, EPSTI1, MRC1, CEBPD, CRABP1, SLC16A6, AQP11, ARRDC3, CXCL12, ZKSCAN3, PTGS2, BMAL2, KLF9, SYTL5, NOD2, ACP5, IL1RN, LRP2, SULT1B1, C1R, SYT1, PDZRN4, SCRN1, GFPT2, SSTR2,
B3GNT7, INHBA, CD274, ACTC1, INHBE, MYCL, HOMER2, CACNA2D2, ZNF395, PALMD, NR4A2, HHEX, CA4, IL6, LRRC56, TUBAL3, TMEM37, PTPRU, PLA2R1, SLC37A2, KCNK5, F3, PAQR7, WNT5B, KCNB2,
SLC14A1, TNFRSF9, SLC35F4, SMURF2, TNK1, SLC26A4, COXFA4L2, FOXA1, MX2, TSHZ2, HIF1A, ALOX12, NXPH1, SHISAL1, RRAD, CXCL2, NCF4, PARD6G, VILL, SLCO4A1, NFKBIZ, UPP1, DUSP10, GADD45A, RTKN2,
C4B_2, CD14, PDGFRA, FAM167B, TIMP3, HLA-DOB, LUZP2, NR5A1, TMEM100, SOCS3, MLLT11, BDKRB2, LPAR3, THBS2, XIRP1, PPARGC1A, EPHA3, MACC1, MARCKSL1, CLEC7A, KRT80, CDKL1, ST14, TCF23, CX3CL1,
CARNMT1, IL36B, IFI27L1, CA3, CADM2, GSAP, GPR17, TIAM1, FAM216B, DCN, SST, SCEL, MAP3K8, TMEM40, AQP5, ZBTB12, RNASEK, CFB, MAFB, EDN1, REG4, DKK1, RIMS1, VCAM1, DDIT4L,
CITED1, FGF19, CXCL3, SLC16A2, CLEC1A, CRYM, SCN3A, SLC51B, RND1, TIPE3, HS3ST2, SLC16A7, CCL20, LTB4R, HAS2, CSF2RB, FAM162A, TMEM196, SLC18B1, TNFAIP2, CCDC3, SBSPON, NAP1L5, MX1, SERPINB2,
PIK3CG, STRA6, VWF, ITPK1, CCL5, IL18RAP, GFRA2, THBD, STC1, KLRC1, CASQ2, CA13, ZC3H12A, FAM167A, MARCHF11, LNX1, THSD4, FHL5, WNT7B, MYB, AQP1, ABCA1, RASGRP1, FNDC4, DMKN,
NUPR1, ADAMTS8, MN1, CXCL5, RELB, TNFRSF11B, SEMA6D, ATP13A4, KLRC4, UBAP1L, BMF, MAB21L3, IFI27L2, EPAS1, SLFN11, ESM1, FILIP1, TRPA1, EPHA7, HMGA2, STAR, CA12, FHL1, BCL2L11, RIPK3,
BAMBI, CNTN2, KIF21B, PIK3AP1, SCUBE3, IRAK3, PLEKHS1, PRAG1, CD36, ZKSCAN4, TNFAIP3, FBXO24, C1S, ANKRD37, ATP8B1, STEAP4, PTGIR, CYP1A1, DGKB, ENC1, UBA7, ALDH1A1, SBSN, DKK2, NFKBIA,
CSF3, PGLYRP2, RPGRIP1, RASSF9, A2M, XDH, JAG1, PTPRO, ADAMTSL1, CEBPB, MYORG, SV2C, KLK10, SELL, PRICKLE2, NPPB, CD40, DDIT4, PTX3, YPEL4, CHI3L1, STRCP1, GREM1, CCDC190, FOXS1,
C2, USH1C, SRMS, C3, RASL11A, IRF8, ISG15, SLC9A7, ADORA1, SLC11A1, KLRC4-KLRK1, HAND1, ZC3H12D, LACC1, RIPOR3, INSIG1, EMB, IL1A, CCDC112, BCL3, STRC, EMILIN2, SOX4, PLPP3, TGM3,
THBS1, RGCC, FRAT1, WFDC1, FAM13C, MYOZ2, GOLGA7B, MCTP1, KCNH7, PCDHAC2, C4B, PLA2G4A, OLR1, HLF, CLDN1, CXCL1, PCSK1, LVRN, SERPINE1, ZSCAN30, SPTBN2, SMOC1, TF, SLFN13, PTGS1,
CTNNA2, GZMK, ITGA9, CCL2, IFI27, ACSL4, TAGLN3, SIPA1L2, CXCL6, DNM1, MYBPH, FLRT3, ANO4, HAS1, SPOCK2, DOCK11, ADAMTS14, L1CAM, CFI, CXCL10, CCN2, IL2RB, OTOG, MYCLP1, MATK,
IRF1, SERPING1, C4A, GARIN1B, KLRK1, NCCRP1, TRPM6, GAS1
